GO term: myofibril
Species: Canis lupus familiaris
Database: Gene Ontology annotations
Description: The contractile element of skeletal and cardiac muscle; a long, highly organized bundle of actin, myosin, and other proteins that contracts by a sliding filament mechanism.
Identifier: GO:0030016
Parent terms: is a contractile muscle fiber
Child terms with annotated genes: sarcomere (147); myofilament (17); costamere (9); cardiac myofibril (5)
Aspect: cellular component
Evidence codes: IBA biological aspect of ancestor; IEA electronic annotation; ISS sequence or structural similarity

Genes annotated directly (5):
- TWF2 (twinfilin actin binding protein 2): is active in, IBA | located in, IEA
- COL6A1 (collagen type VI alpha 1 chain): is active in, IEA
- PLEC (plectin): is active in, IEA
- MYH7 (myosin heavy chain 7): located in, ISS; IEA
- MYL2 (myosin light chain 2): is active in, IBA | located in, IEA

Genes annotated directly: located in, IEA (25):
ABLIM2, ABRA, ANKRD1, DMD, KCNJ8, LMOD1, LMOD2, LMOD3, MYH1, MYH13, MYH15, MYH16, MYH2, MYH3, MYH4, MYH7B, MYH8, MYOD1, NRAP, SCO1, SCO2, TMOD1, TMOD3, TMOD4, TWF1

Genes annotated directly: is active in, IBA (4):
A0A8I3NNA5 A0A8I3Q9G4 MYL12B MYL7

Further genes annotated to more specific terms (139):
A0A8I3MV57, A0A8I3PJM3, A0A8I3PP45, A0A8I3PVT0, A0A8I3QB47, ACTA1, ACTC1, ACTN2, ACTN3, ADPRHL1, AHNAK, AKAP4, ANKRD2, ARHGEF25, ASB2, ATP2B4, BAG3, BMP10, C10orf71, CACNA1D, CASQ1, CASQ2, CAVIN4, CFL2, CMYA5,
CRYAB, CSRP1, CSRP2, CSRP3, CTNNB1, DBN1, DCTN4, DES, DNAJB4, DST, FBP2, FBXL22, FBXO32, FHL2, FHL3, FHL5, FKBP1B, FRG1, GLRX3, HOMER1, HRC, IGSF22, ILK, ITGB1BP2, JPH1,
JPH2, KCNN1, KCNN2, KCNN3, KLHL40, KLHL41, KY, LDB3, LGALS7B, LMAN1, LOC487974, LRRC10, LRRC39, MMP2, MTM1, MTMR12, MYBPC1, MYBPC2, MYBPC3, MYBPH, MYBPHL, MYL3, MYL4, MYO18B, MYOM1,
MYOM2, MYOM3, MYOT, MYOZ1, MYOZ2, MYOZ3, MYPN, MYZAP, NBR1, NEB, NEBL, NEXN, NOS1, PALLD, PARVA, PARVB, PDLIM1, PDLIM2, PDLIM3, PDLIM4, PDLIM5, PGM5, PPP1R12A, PPP1R12B, PPP2R5A,
PYROXD1, REM1, RYR1, RYR2, RYR3, SCN1A, SCN3B, SCN5A, SMN, SMPX, SMTNL1, SPTBN1, SQSTM1, SRI, STUB1, SVIL, SYNC, SYNE1, SYNE2, SYNM, SYNPO, SYNPO2, SYNPO2L, TCAP, TNNC1,
TNNI1, TNNI2, TNNI3, TNNT1, TNNT2, TNNT3, TRIM32, TRIM54, TRIM63, TTN, TUFT1, UNC45B, VCL, XIRP2
